Carassius auratus x Cyprinus carpio: curated Gene Ontology annotations
Source: UniProt-GOA
Evidence codes: ISS sequence or structural similarity

protein heterodimerization activity (molecular function, GO:0046982)
- Q5D1X8 (Glycoprotein hormones alpha chain): enables, ISS
- Q5D1X7 (Glycoprotein hormones alpha chain): enables, ISS
- Q5D1X9 (Glycoprotein hormones alpha chain): enables, ISS
